Organism: Gallus gallus
Source: Gene Ontology annotations
Aspect: biological process
Evidence codes: IEA electronic annotation

Genes annotated directly: involved in, IEA (5):
- CCDC103 (coiled-coil domain containing 103)
- CCDC39 (coiled-coil domain containing 39)
- CCDC40 (coiled-coil domain containing 40)
- DNAAF1 (dynein axonemal assembly factor 1)
- ZIC3 (Zic family member 3)

Further genes annotated to more specific terms (1):
NPHP3

GO term: determination of digestive tract left/right asymmetry
Determination of the asymmetric location of various parts of the digestive tract with respect to the left and right halves of the organism. The digestive tract is the anatomical structure through which food passes and is processed.
Identifier: GO:0071907
Synonyms: determination of gut left/right asymmetry; determination of left/right asymmetry of the digestive tract
Parent terms: is a determination of left/right symmetry; part of digestive tract development
Child terms with annotated genes: determination of intestine left/right asymmetry (1); determination of stomach left/right asymmetry (1)
